TLE3 (TLE family member 3, transcriptional corepressor) (part 4 of 6)
Homo sapiens, GTRD 20.06

Method: at least one ChIP-seq meta-cluster of the factor in the promoter, -1000 to +100 bp from the transcription start site

Bound genes, continued:
TMC1, ACSL1, MVP, ENSG00000258754, CXCL2, TRIM23, S100A10, ENSG00000267591, GTF2B, AC005256.1, MCM8, OXSR1, FAAH2, BAHD1, PCYOX1L, SLC7A6, MMS22L, ANGEL1, CXCR1, ANO8, ANKS6, ANKRD11-AS2, WDR81, HSPB2, RAB33B-AS1,
SLC49A3, AC106822.1, HTRA4, ENSG00000279340, AC002470.1, THSD1, CSMD2, RPS24, VWA8, ELFN2, NPTN, GABBR2, ENSG00000271758, TMEM177, CDK5RAP3, MRPS22, CLIP2, SNRPB, ENSG00000250771, LPAR6, FKBP11, LOC100422287, RABL2A, RAB33B, GRAMD1C,
DDR2, AC009120.5, BCL7A, LRRC8E, ALPL, ULK2, SLX9, ENSG00000226570, CCNG1, LOC101927143, ENSG00000255517, GRK3-AS1, TBPL1, DLST, NFATC3, DCAF4, CHD9, PARP2, ENSG00000235957, ATRX, ENSG00000151327, RN7SL736P, MIR4674, USP34-DT, ENSG00000227486,
USP42, ENSG00000232212, PIGQ, ENSG00000181135, EML5, FRG1HP, FBXO24, METTL2B, IL1RN, ATP23, HAUS4, DNPEP, OST4, TNS3, AC130650.2, LOC124900632, PITPNM2, NUP93-DT, LOC124900562, TTC6, ZBTB37, AMDHD2, HTR7P1, EPB41L4B, NDOR1,
AC018616.1, LINC02868, DAXX, GTF2H2C, ARHGEF16, USP9X, CFAP52, C4orf51, LINC01911, ALG10B, FNIP1, DERA, NRXN2, ITPR1, SIMC1, AGA, EP300, BLM, ZNF321P, ANAPC4, VPS13B, HES1, NVL, ENSG00000227953, TLE1-DT,
NRIP3-DT, RND3, SAA1, DDX54, ENSG00000236751, DHDH, GBX2, TPRG1L, LINC02518, NXPH4, ENSG00000250357, TTC12, SCAT8, GPHN, EYS, SLC29A1, MAP3K7CL, MTUS1-DT, ENSG00000248517, TPCN1, GPR17, DMRTA2, TFB1M, ENO1, PKD2,
WDR82, ENSG00000254680, ARAP2-AS1, ZNF561-AS1, SORT1, GPC1-AS1, ENSG00000233871, ENSG00000237854, FEZF1-AS1, TMPRSS11B, SOX6, LOC105370954, MAP2K4P1, ONECUT1, RN7SL211P, AL450345.1, NDUFAF8, INTS13, ENSG00000224467, SEC23IP, LNCBRM, AQP3, S100A6, PROCR, NANOS1,
KRT5, RNU7-4P, DHX16, MIR181D, DAW1, TWIST1, UBE2J1, ENKUR, BSPRY, SLC9A5, EEF1D, IGHV3-54, EEF1AKMT3, TMEM154, ENSG00000236717, ATP8B2, ENSG00000217094, KIZ, LGALS3, SERPINE2, PRR13, CERS4, IL10RA, RNU6-232P, TMEM266,
PLD3, KYAT1, KRT17, MCOLN3, ENSG00000197912, AC083880.1, AC005606.1, CPNE2, MIR550B2, VPS51, ENSG00000112541, GTPBP6, ENSG00000234076, AC098614.1, GPC5-AS1, RNU6-1108P, FAM90A10P, LOC93463, NQO2-AS1, JRKL, ABCC10, STRIP2, EIF4H, ZNF552, AP002433.1,
MIR4708, LOC124900322, CHD7, TNPO3, NLN, MIR4716, RUSF1, OARD1, ENSG00000273297, ZBTB39, SOCS2, ZC3H18, KEAP1, PLSCR4, CHST15, VN2R10P, AC008601.1, SF3B3, ZNF879, RBBP8, LINC02274, PLPP5, PHF23, UBASH3B, SENP6,
SBF2-AS1, MIR5694, MRPL21, MEGF6, SUGP1, EOLA1-DT, EMC6, AL445685.1, ENSG00000199927, DERL1, CENPU, IL27RA, KRTAP2-3, CLSTN2, AL139035.1, KCNK1, RN7SL4P, PSMD8, SMARCD3, PPP2R5A, PDE7A, GVQW3, TRAJ9, TGM5, MRPL58,
AC010223.1, SLC16A5, ACOT11, AC018607.1, ERI1, CRY2, C11orf21, UGT2B15, RBM7, FNDC5, SLC39A8, NT5DC4, LRP5, SVIL, LINC02014, ETV3, C13orf46, ENSG00000260519, ENSG00000241383, PACRG-AS1, SPTLC1P1, ERO1A, RPS10P8, USP30, GUSBP11,
CCNI2, ENSG00000242850, PTH1R, ENSG00000248238, ATG10, SRGAP3, C5orf46, WSB2, FAM185A, SLC2A9, CRYBG3, C9orf40, ENSG00000256861, ADD1, AC018521.2, PLPBP, GMDS-DT, EPCAM, RNU6-296P, SH2D5, AL157904.1, LSMEM1, LINC02870, LINC02268, MEX3A,
RPS6KL1, PARP10, UST, EIF4A2, QNG1, ENSG00000281501, ENSG00000279840, CAPN7, BCL2L11, OR4F13P, ENSG00000253455, AC099684.3, ENSG00000255236, ENSG00000213904, LIMD1, ENSG00000228007, RBBP8-AS1, SLC25A23, ENSG00000273046, TNFRSF18, HMGN5, MIR8066, SH3TC2-DT, IDNK, AL158152.2,
LINC02727, AL138831.2, CGGBP1, ENSG00000262140, OGA, SMAD1, ATOSB, RNU7-140P, ERFE, ENSG00000253959, TYW5, KRT8, LINC03043, LINC01337, IQSEC1, ENSG00000258244, KLHL11, SERTAD3, RPS24P12, TAFAZZIN, PALB2, LUC7L2, DYNC1H1, ENSG00000259003, ENSG00000250914,
PRPF4, ZBTB35, ENSG00000255292, SP8, MOK, ENSG00000269549, ZNF484, NOTCH2, PLA2G4A, CLSTN3, LPIN3, AL451042.1, ZBTB25, AC017002.1, LINC01914, USP13, ENSG00000279584, STEAP2, AP003064.2, TNK1, PTP4A2, ENSG00000259242, INTU, SERPINB7, AC135895.1,
PPA1, AL157392.3, ENSG00000250339, KIFBP, ENSG00000267140, ENSG00000254678, AKIRIN2, CCDC57, PDGFRB, LOC646012, MIR4638, MEF2C-AS1, LRRC1, ACAP1, LINC02762, ENSG00000273066, PAK2, F2RL1, ZNF490, LINC02547, NODAL, RNU6-803P, DUSP9, GRAMD4P8, LDHA,
KCTD1, MEFV, PUM3, ENSG00000258325, TDRD3, LRRC78P, ENSG00000227842, GPX2, TATDN3, ENSG00000260018, ZBTB33, HM13, RNU6-999P, RNF138, GLUD1P3, ZW10, LOC730338, RNU6-928P, LRMDA, ENSG00000269019, ACSF3, LINC02843, DCAF5, CAPN12, ENSG00000283156,
PDXDC2P-NPIPB14P, COMMD6, RASA4, APOF, JAK1, ELAVL2, ROBO4, ENSG00000249740, MAVS, AL132857.1, ECHDC1, STX3, CFAP20DC, RPS3A, AC080129.1, PPP1R8, LINC02465, ATP5MF-PTCD1, MYLIP, RSRC1, RETREG1-AS1, NRF1, AC009743.1, FBXL18, ITSN2,
ENSG00000224727, ENSG00000259702, GREB1, ENSG00000243300, SMC5, SETBP1, TGS1, CUBN, MT-ND4, ENSG00000247844, ZNF155, CORO2B, TRAPPC2, DRC9, ENSG00000206417, SLC60A2-DT, MORF4L2, ZNF8, HTR5A, SMS, STEAP2-AS1, TRIB1, VPS35L, COL1A2, ZNF639,
PNP, LARS1, SNORD48, NKX6-1, IZUMO4, AL020994.1, AKAP1-DT, ENSG00000237745, LINC00574, TNFSF18, TUBB8P6, RRAGC-DT, AL583839.1, AL161431.1, PORCN, ENSG00000232065, MAGI2, ARHGAP21, AC011815.1, AL354919.1, CCR10, ENSG00000236053, SH3PXD2A, DAPK3, CHAMP1,
FAM131A, TM4SF19, SPRY3, PICART1, ACAA2, AC104985.1, KLRC3, AC040170.1, TOP3A, ENSG00000236944, ANKRD20A18P, ENSG00000280649, CDHR2, RBMY2MP, B4GALT2, RAPGEF5, AC114489.1, CHMP7, ENTPD4, SEC61A2, STAT4-AS1, CLTC, CALCOCO1, ENSG00000176124, EIF2B2,
AL157400.5, AL136115.1, MBD1, SLCO4A1, MIR4328, ANKRD36B, PALD1, DCAF6, MT-TL1, ENSG00000225401, DMRT2, CD151, BYSL, AL121768.1, LSM14B, RYR3, SP6, AC011468.3, LDB2, HEATR4, ENSG00000242791, FAM25G, PLCL1, DEGS2, HMGXB3,
SYNE2, STRIP1, NOXA1, USP27X-DT, MBIP, DYNLT2, TCTN1, CLCN2, LINC01895, TFRC, LINC01537, ENSG00000229204, CIDECP1, CREB5, JAK3, ENSG00000267446, KCNF1, ZBTB24, ANKRD40CL, RNA5SP283, DPY19L1, ENSG00000257341, RNU6-863P, GPR157, RO60,
ST3GAL4, RAB24, HNMT, OTULIN, LINC01409, SLC35D1, FUT3, CAMTA2, MYL12-AS1, ENSG00000231381, METTL9, L1CAM, ADCY6-DT, ZNF708, PRR15, EHD4-AS1, ATXN1L, LOC124900430, CYP2U1, FOXN3-AS1, DYNLL2, H2BC15, ELAPOR1, UTP3, LINC02831,
DMD, SLC29A2, ENSG00000179277, ENSG00000255606, DDX39B, NXNL2, LINC02210, ENSG00000250921, ENSG00000243498, JPT1, TUBB3, PTOV1, TMPO, RANBP6, SULT6B1, TRAJ31, ABL2, LHFPL7, QRSL1, PNLIPRP3, TUT1, ENSG00000272741, MYOM2, FBXL16, PDXDC2P,
MFSD6, RBM33-DT, NDRG2, KLHL13, ENSG00000228043, TAF6L, ENSG00000226853, RPL35AP18, CLEC7A, ENSG00000255104, AL161772.1, PSTK, MUC5AC, MIR5696, SLC25A28, ENSG00000250966, ATOH1, AC074050.2, ENSG00000236068, AL512310.2, WASF3, MT-ND4L, AC008269.1, AK3, AJ009632.2,
AL591503.1, ROBO3, SMPD3, SUGT1P1, ENSG00000267385, SYS1, ZMYND11, AC090206.1, WHRN, UBQLN1-AS1, BHLHE40-AS1, MIR3926-1, GPC1, ZNF76, ZNF787, MIR300, ENSG00000213594, ENSG00000271741, BMERB1, SCAMP4, MIR3122, PIGO, SSR3, CPS1, GJB2,
TMEM222, TBCB, CKMT2-AS1, AL450344.3, LAMTOR3, TARBP2, PIK3CD-AS2, LOC124900425, FHIP2B, RAB11FIP1, RNU6-933P, TMEM141, LOC124900399, NUPR1, HDAC10, LOC105373418, VASH1, SNORA74A, COPS7A, PRRT2, AC027237.4, AL365436.2, RTRAF, ANKIB1, AL513412.1,
LINC02724, TRDD3, GNA15, CCDC93, DDC-AS1, ICMT, AP001033.2, IL4R, RNFT1-DT, EVPLL, AL442071.1, EFCAB14, CATSPERB, CPSF2, ENSG00000279255, AC010327.5, BFSP2-AS1, PRPF40B, ENSG00000146147, FAM120AOS, TBCK, DZIP3, HMGN1P33, C8G, NREP,
BCDIN3D-AS1, RNF10, RN7SKP114, SMC1A, SLC7A2, AL357514.1, LINC00973, PDK4, ENSG00000272663, PROSER2, FLJ38576, ENSG00000255872, U2AF1L4, PEX1, BUB1, AL050403.2, LTB4R2, XPC, ENSG00000258256, MTND6P12, NCF4-AS1, NSUN4, ENSG00000270997, ZNF281, NOP10,
LOC105372143, AGO1, AKNAD1, ZNF44, INSIG2, SMAGP, DBT, SGK1, MUS81, MANSC4, EXOSC10, IFT25, AKR1B15, TPMT, ENAH, PRSS3, ENSG00000279288, SERTAD2, CCN5, AGPS, ENSG00000280347, MAGI2-AS3, SPRED1, AC021739.5, KCTD14,
FXYD6-AS1, AGPAT4-IT1, SEPTIN7P9, DDX47, SPAST, CDR2, ZNF554, GFUS, ENSG00000279140, TMEM52B, PRTG, LRRC52, ITFG2-AS1, ZNF433-AS1, LINC02569, ENSG00000283143, ENSG00000270699, IDH1, POM121, MROH2B, DCTN6, AGPAT2, UBALD2, SLFN12, IGF2BP3,
SLC36A4, TCF24, ARF1, SAXO5, ENSG00000274922, AC074286.1, CADPS, ASXL3, FYB1, KLF2-DT, LINC01285, ENSG00000259848, ENSG00000232608, NDUFB3, FGF14, ATXN2, DRC4, ZNF341-AS1, RNF168, MIR4446, SLC25A24, AC026191.1, MAD1L1, AP003119.3, ENSG00000226856,
MPC1, BIRC3, GCFC2, C21orf91, SCP2, AASDH, TMEM87A, ZNF227, PLAGL1, NHLRC2, MXD4, PRR7, ENSG00000232115, MYOZ1, ZPR1, DCPH1, RNU6-1220P, PHACTR3, KBTBD2, VRK1, WDHD1, AC012615.5, CENPQ, ARL6, TMEM150A,
MIPEPP3, WFDC1, LINC01623, HLF, PACSIN2, ENSG00000254233, ENSG00000260990, EXD2, CDC73, IQCH-AS1, AP002893.1, TMEM64, ENSG00000272752, ENSG00000258117, MTX3, CIPC, AC032019.1, FOXI1, NECAP1, NFIB, CBX3P2, MRPL42P6, PRMT3, ENSG00000276958, PFKM,
KSR2, LINC01093, ENSG00000206120, THYN1, ENSG00000230118, RPS29P26, AL390835.1, RNU7-116P, HPGD, LATS2, TXN2, COX6CP18, TSPAN19, LRAT, ENSG00000276576, ELOVL5, NSMCE1, POLR2J2, AL713965.1, CBX4, AL023881.1, PRPF6, ARLN, CRK, HERPUD2-AS1,
LOC124906377, GOLPH3L, CPD, AC069209.1, GPER1, IFNGR1, AC092117.1, MIR5188, ENSG00000260173, ATPAF2, AL162258.2, RPS27, CST5, ELK1, ACVR1B, ENSG00000200570, LRRC8A, TIGD6, SLC25A43, EED, ADORA2A, GLS, SLC39A1, FNTA, TLCD3B,
RN7SL23P, SRXN1, NT5M, ENSG00000283228, SIX1, ENSG00000237352, ARHGAP26, CHRNA2, HJV, JARID2-AS1, UTS2, ENSG00000228015, PAFAH1B1, RIGI, LUADT1, RNY3P2, AC111149.2, ZNHIT1, AC245014.1, RNU6-1013P, PFDN5, LOC101927661, EIF4A3, SYNPO, LYSMD3,
ENSG00000227702, CCDC30, ENSG00000258924, RNF217, CTNNB1, TXLNGY, GALNT11, RAD18, LSM10, COQ9, FAM107A, PECAM1, RNF216P1, EP300-AS1, RAB3IL1, ENSG00000203321, SPEF2, GBA1LP, ENSG00000253125, PPID, CASC18, AL513211.1, PRKCD, DAPP1, EPB41L1,
ZNF81, MOB4, ENSG00000216378, DBI, ENSG00000237722, PHLDB1, PPFIBP2, PLXDC1, NFIA, RNA5SP223, AC245041.2, ERLIN1, ERAP2, NAE1, TRIM63, HEPHL1, SAMD4B, ENSG00000205794, UNC80, MARK2, TMBIM4, TMPRSS15, IGHV3-49, SLC41A2, INTS4,
KRT2, ENSG00000236352, KIRREL1, ENSG00000235993, ZNF326, PRKACB, GFPT2, AC018690.1, ZFPL1, MIPEP, SIGLEC1, LOC101928924, MRLN, INO80B-WBP1, MIR6715A, EFNA1, SLC22A17, RAPGEF3, LOC100288416, ENSG00000232238, EN1, AC020905.1, TTC1, FBXW11, UTP15,
PHLDA3, DOLK, GOT2, ENSG00000281311, CALHM5, GON4L, ENSG00000229625, SEMA3C, ENSG00000198277, AC005736.2, AL445307.1, ZNF692, RAB11FIP5, CSMD3, PMS2P3, ENSG00000197670, RACK1P1, CRADD, AC009163.7, SERPINB8, TPD52L2, CRTC1, KCNMB4, ENSG00000140650, CLPX,
DSTYK, PDE8A, NUB1, GEMIN8, WDR11-DT, ENSG00000272969, SQLE, AC145285.3, VPS33B-DT, SCARA5, SLC27A5, TMEM50B, SIPA1L1-AS1, LRRC41, ENSG00000264488, ENSG00000267287, ENSG00000230385, SYCE2, AC117383.1, RHOBTB1, SFN, MTFR1, ENSG00000226580, MIR520D, HSPH1,
ANXA2, RERGL, STX4, ITGAE, LINC01843, LUARIS, TICAM1, AP1B1, XYLB, GJC1, BLTP1, BHLHE41, ENSG00000236269, DIABLO, AIRN, KLC3, PRR18, AC011500.3, PRAME, PCCA, FSCN1, CEP41, RNU6-813P, MIR4477A, COX6CP7,
TMEM147-AS1, MRGPRX9P, ZFAND4, NISCH, ZSCAN25, RCC2, RNMT, ENSG00000267059, AF129075.2, ZNF142, ENSG00000272921, PALM2, RNF222, GPR137, RUNDC3A, LGALS3BP, ODAM, AC074327.1, TMCC1, RN7SKP2, ABHD17C, TRIDDENT, AC010401.2, RNA5SP353, PHLDB2,
MMRN2, AC135178.4, NICN1, ENSG00000273654, CEP63, BX539320.1, MIR7153, TMEM139, AC013248.1, HMGB1, FASLG, AC134772.1, CPSF3, PRSS23, NUP98, AL136301.1, PDK2, AC026316.2, RAB3B, RNU5E-1, ZFHX3, ENSG00000232342, DNAJB5, FLAD1, EEF1A1P36,
AL157400.3, KBTBD6, ENSG00000254719, LHX4, SLC27A2, GBP1, NUMA1, ENSG00000259602, ENSG00000259370, SNORD70, UGT2B10, CIT, WWC1, GALE, HDAC11, MACF1, SPDEF, DERL2, GDAP2, SUN2, LNCATV, AC103808.5, ENSG00000237719, UGGT2, SLC24A1,
NME2P2, LOC105372710, LYPD1, CCDC13, RPP25L, NKIRAS2, ARHGAP23, LTBP4, PJVK, MEF2A, AL592494.2, ZNF354A, ADIPOQ, ENSG00000225549, TMEM132A, FGFR2, PTGES2, SHOC2, TMEM140, MIR3158-2, SCN1A, SLC12A2, MTA1, AL096828.3, TDP1,
SCMH1, SZT2, AF131215.4, GABARAP, DDX39B-AS1, RPL21P93, MIR3646, ENSG00000214826, MB, C1orf116, CNBD2, RBMS1, USP3-AS1, PCSK7, CHRNB2, LINC03041, SMAD9, POU1F1, MRPL9, PPIA, TYW1B, MIR298, RPS4X, RNU4ATAC6P, ENSG00000228481,
RPS15, SLC16A9, PMS2, KRTAP1-3, ENSG00000261645, BMP4, PDE8B, ENSG00000274086, GADD45A, ZFP42, AL355974.1, SYNGAP1, EXTL2, TLK2, AC064801.1, ADH5, EDRF1-DT, LINC01758, MIR1915HG, ADGRL1, RGS1, GIMAP5, UCHL5, ITFG2, MRPS31P5,
RSRC2, AK7, PCGEM1, TMT1A, LYPD3, LRRC37A14P, ARHGEF2-AS2, CSK, CYP2B7P, SSTR5-AS1, RNU6-782P, BTAF1, SLC22A10, OLR1, ENSG00000260735, SLC28A3-AS1, MIR1286, RAP2B, ASCC1, PSMG3, DNAJC16, TMPRSS4, RPL22L1, GRHL2-DT, ALDH4A1,
LINC03107, CDC42SE2, FREM2, NHLH2, ENSG00000268870, AC004839.2, ENSG00000179038, MOCS2-DT, RPL21P18, MIR4642, CUEDC1, MIR7-3HG, LMNTD1, NECAB2, HPCA, PPP1R21, DOCK4, NKAIN1, LILRB3, AC073323.1, LETMD1, RPS6KB1, ORC3, RN7SL300P, SPOP,
ENSG00000174840, ATP2C1, ENSG00000267654, ACACA, PSD2-AS1, ENSG00000225205, CRYGS, CNKSR2, PRH1-PRR4, EOLA2, HRH3, ENSG00000274055, UBE2Q2P1, PPIL6, ING5, KLHL29, HNRNPDL, ASCL4, SLC6A14, OR2Y1, ZNF587B, TANGO6, KIAA1671, USP37, LOC100422020,
ENSG00000280987, CLASP2, BMPER, CLK1, CIDEB, AL121809.2, GALNT10, DDX24, HMGN1P13, ENSG00000282827, CNOT2, SNX18, PLCD1, C4BPB, SHOC1, CDKL1, MRPS10, GKAP1, NUDT17, NBPF12, MAP3K12, BACH2, PRDM2, LIPT2, MIR200CHG,
POLD3, RNU4-60P, PKP2, EXOSC6, DHRS4, RASGRF2, MCUR1, P4HA3, MRPL50P1, TCF7L2, TUBB8P7, ADGRD1, ENSG00000235944, AL359551.1, ENSG00000270954, ENSG00000282728, DNAH7, PAIP2B, IL36G, HP, ENSG00000280003, POPDC2, BCL6, MIR4733, ENSG00000263884,
AC009163.6, NDUFC2-KCTD14, TSPEAR-AS1, ENSG00000232298, AC108002.1, PDGFA, FAF1, TSSK3, TRAPPC3L, SLC39A14, ARRB1, LOC101928188, CBFA2T2, DENND1A, AL096799.1, ENSG00000279988, RADX, ENSG00000273570, MMUT, ENSG00000229947, CRYGEP, ZBTB20, TRAPPC14, DBP, SNHG29,
ANKDD1A, C1QBP, GDI2P2, ENSG00000257433, CCT7, FLYWCH2, CENPE, HCFC1R1, RN7SKP192, PFDN4, ENSG00000254594, B3GAT3, ENSG00000263873, AL133260.2, AACS, DHX33, PAFAH2, SYCN, TIPARP, KIF3B, RARG, AJ239318.1, MRPL30, EPG5, ENSG00000237879,
RN7SL551P, AL355803.1, AL157813.1, SMIM20, ENSG00000270761, INSR, CCDC138, BLNK, TBKBP1, POLM, RNU6-1021P, SKIC3, NTRAS, H2BC18, TRAF4, LRRC31, ZNF295-AS1, ZNF433, TMEM9B, MYBPHL, DMTF1, PDE9A, VAPB, NAGK, TMEM185B,
ENSG00000232879, FIRRE, PEBP4, SMG1P5, RDUR, CKLF-CMTM1, RASAL2-AS1, COL4A3, TOMM6, MIR4742, ENSG00000279522, HPS4, CYP21A1P, ISL1, ENSG00000226472, ENSG00000279460, ENSG00000275827, TEF, LMO1, RAD52, EPHB1, F13A1, CYBRD1, LAMA5, MCM3AP-AS1,
ENSG00000139323, AC090150.2, COL12A1, CFL1P1, TXLNB, ENSG00000268510, GAPDH, MPZL1, GGH, SCUBE2, ITGAL, ANKRD2, ENSG00000279859, ABHD12, PSME2P3, NPIPB2, FCHSD1, SEMA4A, MKI67, ENSG00000247324, RNA5SP354, DCP1B, TMEM40, LINC00365, SLC35F5,
HSD3B1, ENSG00000257624, ENSG00000254554, TSR3, AP002815.1, DDHD1, ENSG00000278621, GTF2IP4, LRRC71, KCNT2, ZFPM2, DACT3, RWDD2A, YIPF7, IFT22, H1-0, TMEM126A, DEAF1, ERC1, LOC124900407, LOC124902062, TSPAN8, ZBTB14, GET4, CALML5,
CDHR3, GRHL3, GTPBP4, ACAD9, BAMBI, FFAR4, COPG2, TMEM65, CCNO-DT, ENSG00000226659, HES6, FAABTP, ENSG00000278894, SCAP, GPC6, CNKSR3, ENSG00000214035, LINC00933, TTBK2, AC124944.1, DZANK1, ZNF569, PSME3IP1, ENSG00000100101, OLA1,
AVIL, THTPA, ENSG00000196951, GIPC1, IL22RA2, RPS20, PNPT1, RNU7-14P, KTN1-AS1, RHBG, AL136982.3, MAPK4, DDX39BP2, RIPK1, ENSG00000278952, ANKMY1, LINC02253, SQLE-DT, ENSG00000224441, ABCA17P, NRCAM, CABLES1, GAS1, ENSG00000257097, NFX1,
RTP3, FKBP7, AC104984.1, ARL5C, SS18L1, DICER1, ENSG00000282870, S100A8, SLC48A1, LINC02963, AL133299.1, CIDEC, USP19, PPP1R16A, TLN2, ZNF706, MECOM, ENSG00000280311, ENSG00000280032, AFAP1, ASB6, ACOT8, DCAF8, EEFSEC, CYP7A1,
SH3YL1, AC021237.1, P2RX7, DHX30, ENSG00000227038, RNU6-711P, SMIM19, LARP7, APOLD1, CMTM3, NALCN, ENSG00000255207, COX6CP13, DHRS9, DFFA, ENSG00000257379, ENSG00000230022, INTS8, STAC2, ENSG00000258179, PCLAF, CUL7, MIR4803, TRDN-AS1, AL122008.1,
ZNF263, ST6GAL2, RN7SL342P, MSLNL, ENSG00000226273, ZNF512B, ZBTB12, LY6D, ENSG00000228238, AL359258.2, PIWIL4, STUM, ZNF791, CSN1S2AP, AC084018.2, POGK, KRT27, CENPA, KCNIP4, TIMM44, FAM131B-AS2, CNGB1, FTH1, USB1, LSM14A,
NRIP1, ENSG00000064489, ZNF460, UQCC5, ENSG00000231920, YTHDC2, AP000640.1, LINC00857, ENSG00000267751, CATSPERG, LOC645967, ENSG00000252284, LOC124903398, EXOC6, ENSG00000260905, LINC03009, KIF1B, ENSG00000270316, MTMR1, ENSG00000234964, LPCAT2, AL022323.2, RPS7P1, NCBP1, AP000864.1,
TMEM14B-DT, ARL14EPP1, SEPTIN7P12, ENSG00000269961, RNY1P16, RNU6-479P, ENSG00000280717, RPS5P5, NF1, ENSG00000272162, LOC101927769, ACTB, RELA, LYPLAL1, AL023693.1, LAMB3, RPS26, LINC00543, UPK3B, APOOL, U2SURP, CNTLN, ADSS2, ENSG00000228065, PRELID3B,
AC121338.1, AC107294.1, TCF3, ENSG00000218173, RPL17P20, AGMAT, PHF8, CLBA1, COMMD2, ENSG00000198526, ZNF252P, ENSG00000227291, AP003555.1, AC073321.1, PLEKHA8P1, SNORD25, ADAMTS1, ENSG00000255014, AC084036.1, DCP1A, FBXO46, RGS4, ARHGEF19, LINC01252, BARD1,
WDR90, TTC23, ARL6IP5, AL121759.2, RN7SKP194, CSRP1, TUBA1B, SSBP1, CNGA4, INTS10, TAF1A, CLIC1, ENSG00000186184, TLN2-AS2, AL121987.1, AC087430.1, GIHCG, RAPGEF4, C5orf34, AP001063.1, TMEM126B, NIBAN2, PIK3CA-DT, DMAC2, SIM2,
SMUG1, DLX4, RABEP2, TFG, KCNH3, AP5S1, DIXDC1, ZFYVE26, NPL, MIOS, MBNL3, GLG1, SMOX, AC134349.1, SLC25A26, CDC37, ANO6, SLIT3, RAB6C-AS1, ENSG00000250678, HSD17B11, ACVR2B, NTHL1, ENSG00000259700, SEMA4D,
ADGRL2, AC091962.1, ENSG00000267278, FNIP2, AIFM2, RBMS3, POLR3C, MIR545, SRRD, RNU6-628P, TRAJ8, PCDH9-AS1, TCF7, CDRT4, ADRM1, FOXO3, KCTD15, SEC11A, WASHC3, ENSG00000277502, AL033381.1, AC023669.1, ENSG00000234261, ENSG00000224372, ENSG00000271526,
ASIC2, LOC392266, ARSD, ENSG00000259477, ENSG00000274760, RABL2B, RHBDD1, FGF7, SMYD3, AP000692.2, PGC, CUL9, MT-TR, EMC4, ZIC3, GAS5, ENSG00000279412, ENSG00000272865, SREK1, HAL, MUC20, KRTAP29-1, ENSG00000260537, WNT16, ZBED2,
MROH9, TMEM38A, LRP2BP, LINC03002, TMEM267, CCDC174, AC073314.1, FRS3, PMM1, LPAR1, ENSG00000229931, PSIP1, LINC01322, KIF23, ELK3, CADM2, SQOR, LINC02661, USP49, RIPOR3-AS1, MBNL2, PHOSPHO2, LIPT1, KLHL20, UBE2Z,
BCAT1, MIR30A, RPL23AP7, ELMOD3, GPD1L, ZNF3, AL138760.1, PORCN-DT, GABRG3, SLC44A3-AS1, SPOPL, COLEC10, MIR4637, SNORD42B, MDM2, LRRC37B, ENSG00000259322, TMEM184A, PXMP2, ZNF653, TMEM105, FOXN2, AL359979.1, SMIM12, CARMIL1,
EPHB4, PCGF2, CLDN2, LOC158434, ABHD4, MTERF1, LCP2, SLC49A4, RAB13, MITF, AFG1L, ENSG00000228081, LOC105376429, NKILA, ECI1, OTOG, LINC01460, MYBL2, AC139718.2, ZNF622, CCDC85C, C1orf141, TP53TG5, MFSD8, SNAP47,
IDS, KMT5A, ABCA5, LOC105379109, RN7SL454P, ENSG00000234421, POFUT1, IL17RB, BRCA2, ARHGAP31, SLC66A2, ENSG00000251396, RNA5SP195, GOLGA8R, IGFL2-AS1, MAB21L3, GOT2P3, KRT16P6, WDR31, ANTXR2, RAB9A, MARCHF6-DT, RNF41, SEPTIN4-AS1, TAOK1,
ENSG00000279970, STAMBP, RINT1, FAM86C2P, AC127522.1, ENSG00000257848, RPL34P18, ENSG00000214549, EPOR, ENSG00000225969, TMEM143, CD59, GBP2, ENSG00000237601, GSE1, CD70, MIR634, OR1R1, ENSG00000111671, SEMA6D, SCGB1D2, ENSG00000283390, PPIE, ZNF644, RNU4-24P,
ENSG00000260650, ITFG1, PDHB, ENSG00000261220, LOC105375070, AC008669.1, CXCR6, ASPHD1, SRP72P2, SCG5, AP001267.4, TSEN15, PRIM1, MRPL52, MIR1269B, SMO, ECE1, LOC100418885, MIR3617, PTGER4, MTHFS, AP3S1, RPS15AP30, IL23A, CCN1,
ZC3H12C, PLXNB1, RPS27AP6, LHX2, SETDB2, NAA20, RBBP7, TSKU, DDX49, STX18-AS1, AC011891.2, EML2, PCTP, EEF1AKMT2, RIMKLB, ENSG00000230157, IGBP1, ENSG00000176510, MESP1, NR2F6, NAGA, CPM, RAD1, ENSG00000273299, PSD3-AS1,
FNDC11, METTL8, SCAND3, RANGRF, ATP8B1, ABR, INSYN2B, RARS2, PI3, ENSG00000223745, SACS, GGT7, LINC01133, SOCS5P5, ENSG00000159712, BPGM, SET, AKR1E2, TMEFF2, RPS7, ENSG00000215154, FLVCR1, STK11IP, CROCC2, ZNF337-AS1,
ZFP69, ENSG00000249572, GLIS3, IQANK1, SNORA16A, CCN3, AL021578.1, ZDHHC20, ENSG00000253290, ENSG00000279166, NPHP3, RNU5F-4P, ESF1, ENSG00000268643, RPL7P30, CEP85L, IRAG1-AS1, TMEM230, ABCD4, SMYD4, ENSG00000248909, ENSG00000254119, PFKL, AC020891.1, PSMD9,
TAF1C, LINC00639, ZIC2, CLDN14-AS1, MUCL1, SV2C, METTL13, RNU7-54P, ERICH6, DHX34, KCTD11, CRTC3-AS1, RAB39B, CT75, RPL32P29, FASTKD2, TDRD5, ENSG00000266117, CIBAR1, ENSG00000236030, IL21R, DLG1, LOC105370024, ENSG00000259053, CTSZ,
MBNL1, SYCP2, GPR108, AC006480.2, AAAS, ENSG00000159247, EPC1, NUDT16L2P, CRIP1, ANKRD22, NCOA7-AS1, LOC100128362, AL122017.1, AC021491.1, MTBP, TAMM41, AC011445.2, PROX2, XRCC5, R3HDM1, SCARNA1, ENSG00000267036, HLX, ENSG00000213711, ACTN1-DT,
PSMF1, EIF3F, KRT42P, EIF2AK3, SLC44A1, GARRE1, UNC93B1, CDC42, MIR1268A, POLR1B, AC078880.4, LY6S-AS1, CDK14, FOXK2, INTS3, AC055811.3, PLEKHD1, LRATD1, VCPKMT, ENSG00000257878, ESRRB, TARDBP, CLEC2D, ENSG00000260828, RNF166,
AC007491.1, LINC00261, HMCN1, CPT1A, CYGB, ADAT2, MCM10, ATP6V0D2, TRGV11, MAU2, ENSG00000234997, SEH1L, RGS10, RAI1, ANKS1B, ASIC1, CTSS, ENSG00000233205, LAMB1, RNA5SP488, ADGRF5, ENSG00000230024, AL355306.2, GALNT7-DT, RPL27,
MRPL34, USP53, LINC00330, AC090109.1, HNRNPM, KIF23-AS1, NF2, ENSG00000231468, AP000424.2, FAM181A, FAM204A, CLOCK, ENSG00000279422, RTN2, MIR3131, LOC105379311, GSTCD, ENSG00000258691, HMOX1, ENSG00000226942, ENSG00000216364, BCOR, DLGAP1-AS6, ARSF, DEF6,
CAD, PRCD, APIP, KRTAP9-6, SNORD71, SYNGR2, NIPAL3, FTSJ1, PAK1, PLA2G3, TBR1, JARID2, ENSG00000225511, HNRNPL, AL356019.2, RBL2, CMTR2, SCFD1, GOLGA7, RXFP1, UQCRH, SEPHS1, ENSG00000178882, RORA-AS1, ACTR3B,
ZNF627, RNF43, AC211476.2, ENSG00000259084, NEMP1, AC068888.2, GPR158, FLJ13224, TGFBR3, AC005921.2, MT-CO1, ENSG00000217408, ROS1, ENSG00000232787, CTU2, MGP, LOC100288637, FAM76B, AL353651.1, VPS37D, EVC2, SAXO4, ENSG00000226564, CEP83, USP39,
ENSG00000261832, GPRC5C, RBMX2P1, ENSG00000273272, HECTD4, AXIN2, GTF3C5, STX19, MME, RALYL, SMIM35, TMCO2, ENSG00000276490, SIX4, TPST2, ENSG00000119812, AC130324.3, RASSF2, GCLM, PHF19, IARS2, GPM6B, ENSG00000276116, DGKE, EFCAB11,
CDC40, PDE5A, PPIP5K2, AC009229.2, MIR4522, ENSG00000203804, TTC16, RASAL1, AL161782.1, DHRS7B, DCLRE1B, ITPR1-DT, SUGT1P4-STRA6LP, MFF-DT, LOC124909376, TRMT44, VCAM1, RN7SL672P, RGS20, PRKCI, HSD17B6, AL356017.1, ATF7IP, DISC1, AC092159.3,
RBM25, RNU7-13P, LOC102723670, CFAP70, ARLNC1, AC099524.1, CASP7, CDKL2, SLC28A2-AS1, NELL2, ENSG00000251003, MNMIP1, DNAJB3, MFAP2, TOMM70, SNORA26, RN7SL592P, MIR567, DDX10, PIM3, LINC01902, MIPOL1, DHX8, C1orf53, UBE2V1P4,
FAM107B, AL731533.1, AL139384.2, LAMB4, TTC39A, ENSG00000261635, SLC38A1, RASA1, GPR176, SRSF4, MED12L, ERCC6L2-AS1, ENSG00000277670, ZNF23, HIVEP3, JUND, RPL36AL, ZNF687-AS1, ZNF571, PCDH9, INAVA, INTS1, UBE2Q2P2, SLC35A3, PFN1,
TRBV19, PIWIL4-AS1, CPOX, VASP, C22orf46P, RIPOR1, AIM2, TEFM, GABPB2, ENSG00000237775, FURIN, IL17REL, LYZL2, MCTP2, ENSG00000262962, DNAJB2, MZB1, ENSG00000278982, SLC9A4, E2F8, RAB25, MAST4, CFAP298, NOVA1-DT, C4orf46,
MOB1B, CSAD, CCDC121, ENSG00000203761, MYH10, ZBTB8A, ODAD1, AC100778.3, EHMT1, FBXL6, ORC4, ANKRD1, NBPF3, AC084809.1, AC015819.2, CCDC102B, PCBD1, PACS1, AHNAK, BTK, INTS6L-AS1, ENSG00000234041, SUMF2, MEX3B, RABGEF1,
SOCS3, ENSG00000272562, CAST, ACP1, RASIP1, PCDH1, SLC25A25, FRMD6, ENSG00000235050, AP000254.2, SUSD4, MIR550A2, WDSUB1, LINC02862, SEMA3D, AP005432.1, ENSG00000278382, ENSG00000229664, KRTAP5-14P, MDN1, PDZD11, AP000769.2, SNX22, MIR3180-5, ARHGEF3,
TBX2, MLLT3, POLR3A, ATP6V1G1, MIR449C, TRIM37, MAPK1, TAS1R1, ENSG00000283321, RN7SK, DPP6, UBXN2A, ENSG00000275414, TTL, MRPL24, CPE, TPMTP4, PPFIA4, AL031274.1, SNHG25, NOL4, MIR4676, GP2, ENSG00000283234, ENSG00000259239,
BBX, PXN-AS1, ENSG00000243276, CDH2, AC073464.1, GATAD1, BTG3-AS1, FANCM, GCC2, GLYATL2, CYTH3, CHMP6, LINC02669, UBA52, ENSG00000250599, UBE2R2, SELENOP, GOLGA4, ENSG00000277563, ST6GAL1, PHAX, IL10RB, TSC22D1, C2orf92, ENSG00000279660
